Factor: ZNF184 (zinc finger protein 184)
Species: Homo sapiens
Database: GTRD 20.06
Method: at least one ChIP-seq meta-cluster of the factor in the promoter, -1000 to +100 bp from the transcription start site

Bound genes (1675):
SPPL2A RNF167 TMEM169 ENSG00000279901 ENSG00000259573 RNU1-58P MIS18A DVL1 CSAG1 LINC01029 AXL SCIRT GSTA4 PIK3AP1 LINC02022 TIMM17A S1PR2 SLC29A1 SRGAP2C ENSG00000257129 RPS7 ENSG00000259709 RNPC3-DT ENSG00000187172 SLC39A3
HDDC2 HIVEP3 MFAP4 NFIX ENSG00000248278 ENSG00000272822 MXD1 ARID1A CSNK1D ENOX2 DHX36 AGPAT3 SRRT MICOS10-DT CMTM3 CDK1 P4HB BCAR3 HBD CCDC22 DCAF11 RBBP5 DCTN2 TMEM132D-AS1 KLK10
CDK2AP2 VMP1 ESR2 ENSG00000237947 ENSG00000215452 ENSG00000231711 NDUFA2 AC004551.1 AC138466.3 UTP3 SELENOW KIAA2013 PTEN PGA3 USP30 RNU5E-4P ATF7-NPFF RNF145 ENSG00000273106 COQ7-DT ENSG00000274430 RGS9 C1orf159 AHI1 DRG2
OPN4 OARD1 WDR74 ENSG00000283299 SMNDC1 MT-TA TM4SF19-AS1 LRFN4 APBA2 WNT10A HMGN2 RBM26 IL17C RUVBL2 GABBR2 PPCDC ACCS NAA38 SPRY3 AC022509.4 ZNF254 DCP1A FKBP14 WDR25 BANF2
RPS6KC1 AL445471.2 LMO2 GEN1 INPP5D ANKRD13C-DT GIPC2 COG5 ABCC11 AL133372.2 SMG6 SPRR2D EPS15L1 ENSG00000277072 PSIP1 ENSG00000232022 LOC105372738 ELOVL1 MIR4530 ITGB2-AS1 CAMTA1 BX284668.6 AC011747.2 CDC20-DT ERGIC2
ZNF609 AC090559.2 UCP2 ZNF236 ALG2 ALDH9A1 MECOM E2F1 DNAJC16 CTNNA2 LOC124904634 CORO1C LINC02281 AC013565.3 ASB13 LOC105373496 KCNIP2-AS1 RPS18 OFD1 PTP4A1 PTPN7 UHRF2 AC079336.1 TMEM9 CD59
HMG20A MXI1 MTMR8 APLP1 FCHSD2 MYO9B ZNF292 RCAN1 MARK4 PECR SMPD4P1 TUBGCP5 ZNF565 ACOT7 ENSG00000224322 SLC39A7 TCN2 PUF60 ENSG00000258038 SPTSSA MIR1205 SLC15A1 ATP5F1C NECAB2 MIR4522
FBXL8 ENSG00000228043 FHL1P1 ENAH INO80C CR1L MAD2L2 MBTPS1 DNMT1 AC093281.1 DDX11 XPO1 LINC02783 MRPL57 GALM LCNL1 ZNF83 SKA2 USP27X ENSG00000260870 BMS1P1 COL4A2 DDB2 AL135924.2 RPS15
POLR2H ZNF101 TMEM209 CYP2S1 NUCLEOLIN ZFP91 MSX1 PRDX1 ZNF143 AC009053.2 RIMBP3 WDR62 RN7SL346P AL031600.2 RPS11 RBL1 AC073957.1 PPAT SCN1B MKLN1 CLASP2 TRPV3 SLC25A33 SEPTIN7-DT PLXND1
UBTF ENSG00000234311 RCOR3 CASZ1 MAU2 ENSG00000279533 MBNL1 ENSG00000257221 TDRKH SCIN PAPLN CHD9NB TBL1XR1 MPND ENSG00000266913 TRAPPC9 ASPSCR1 SIL1 WNT3 CCDC159 OBSL1 EXOC1 NCAPG SHPRH MAEA
HSPG2 PA2G4 GCK ARV1 MAN2A2 MIR3154 ZMIZ1 THBS3-AS1 APLP2 MIR548AX HIBCH ACHE ZNF513 C6orf89 RUSC1-AS1 BLTP3B PRKAB1 SYNCRIP GPATCH3 ZFAND3-DT TDRKH-AS1 CD34 RAC1 SEMA3B TCP11L2
LINC00552 ATP5MC1 LOC401913 DYNC2LI1 LINC01518 HMGCS1 AC007513.1 ENSG00000278077 AC078850.2 GTF3C1 PTPA RIPOR3-AS1 ENSG00000229970 GATAD2A VPS33A ZNF136 DALRD3 CATSPERG ENSG00000254140 NDUFAF3 ZNF587 MAPK14 ENSG00000279734 C6orf120 XPO4
ELF1 SLC16A6 SDSL CARNMT1 MGAT1 AL033504.1 GON4L ENSG00000256861 MYO1A PSMD9 CEACAM7 SEPTIN5 EMP3 TSC22D1 TMA7B TGM2 BMAL1 MAN2C1 ENSG00000233246 NLRP7 CHAF1A MMS22L MIR3189 CCDC144A SF1
WDR27 C10orf88 DCAF6 SECISBP2L ENSG00000276784 CIB1 CIMIP5 MEMO1 ANO8 ACVR2A ZBED5-AS1 GMFB IMPA1 DENND2B PCAT19 AL365436.2 NUP62CL NRL RPA3 RRP15 AC009403.2 SPIRE2 NSD2 IREB2 ENSG00000259746
RNU6-268P MDGA1 ENSG00000234789 SEPTIN7 MLH1 DAXX GSS ENSG00000271220 ZNF844 RPL10A VPS54 UTP25 ARF3 PSD2-AS1 AC026471.4 CRAT GART MRE11 ENSG00000254034 EBAG9 LINC02193 ADAMTS10 FMR1 CCT5 PCMTD1
HMGN4 WBP4 RNU1-1 TFCP2 CDC42SE1 HOXC9 IGF2BP3 SLC26A8 AC245060.6 RPS6KA1 ENSG00000224358 SLC39A11 MT-TC AJ003147.2 TMC5-AS1 PHYH ADO PIP4P2 F12 KCNAB2 ACTN4 RSAD2 RPS2P4 ZNF280B TMCO1
RNU6ATAC CLIC4 PIH1D2 WDR20 SNRPB FSD1 LOC124900504 SRCAP HOXC6 ENSG00000283273 VWA7 EML2 ROM1 ENSG00000238290 ENSG00000215440 MYO6 ITGA3 CLIC2 MAGEA12 SLC25A4 CNN2 RPL12 MIR3681HG FEM1C CHID1
FAT1 PAXBP1 CYB5D1 RAPGEFL1 DYNC2I2 PDE4A OR10V3P CNPY1 SUGP1 ANKRD49 PLA2G6 ADARB1 AC008280.3 RPS27P30 ADAT1 FBXL5 PREPL STAP2 LOC124909425 VRK2 AC116021.1 PSMD5 ZBED5 GPR179 KLC3
CCAR2 AC009093.4 CPEB4 DLL4 LUC7L2 TSPYL6 ERAP1 CCDC192 MAP3K7 H4C3 CCDC137 SKA3 MIB2 AJ003147.1 TMEM79 HBE1 ENSG00000272869 GYPE AZGP1 GPCPD1 WDR64 SEC62 ENSG00000270136 ZMIZ1-AS1 CSDE1
NLRP1 TMEM37 ZNF212 SEMA5B FABP5P3 PAICS LOC100288637 CFAP251 MED1 GSTCD DNAJB2 ARMH4 AC099398.1 RNPC3 ENSG00000269032 MYH11 H3-3B AP001178.1 SPN UBALD2 ITPR1 PHF5A RAPGEF1 HNRNPH3 ARID4A
CRTC3 ABLIM3 PKM KCNH2 PES1 SLC43A3 NOL9 ENSG00000259229 ANKS6 NME1-NME2 ZNF736 B3GALT1-AS1 CCDC91 TTC3 KAZALD1 HERC5 CCNT1 QRICH1 RUSC1 ENSG00000280987 ZBED11 ADA GFI1B NECTIN1 SH3BP5L
VDAC3 ENSG00000271991 COQ9 PHLDB1 SUB1 ZNF45 ENSG00000267321 AP000769.2 DRC4 COL6A4P1 JOSD2 AL160291.1 TLE6 ENSG00000225511 CEBPA-DT GCHFR ENSG00000274086 C1orf54 MDH2 UACA PHF23 LINC01145 NUDT16-DT AC003982.1 LRP2
ERRFI1 INHA DPP9 ERCC6L2 MED28 DHRS3 ALKBH7 NF1 CEP350 GALNT4 PCED1B-AS1 KIF2A XIST ENSG00000259425 MIR3124 STAT1 ABCC3 ENSG00000279599 ZNF286B FCHSD1 IFNAR1 AC100797.1 LINC01775 MT-TW UPP1
OR13A1 NDUFA8 CCND2 LINC01547 BAHCC1 LOC100289091 RAB40B Metazoa_SRP LINC01169 WSB1 NSMF ENSG00000230337 AL360182.2 SACK1C DNAJC6 NR2C2AP NOS3 ERICH6 ZNF490 TSPAN1 ASH2L ENSG00000272741 AC103724.3 ENSG00000227492 MAK16
ENSG00000235366 MIR191 TFAM BLOC1S2 ATP5MFP2 PURG TTC32 PRR5 SYNPO SLC12A2-DT CDKL3 TMEM101 ENSG00000230216 SLC16A9 SNORD101 RPL7A CCT8 IRF9 RPL23AP79 POLR3C TMEM156 NPHS1 ZKSCAN2 CCDC59 MALAT1
COTL1 UBE2E1 TYMS RIDA UQCRB ATPSCKMT SF3A3 MAP2K2 OGA AC131934.1 SLC25A39 DNM1 AP002478.2 LINC00885 ENSG00000260036 BAZ2A LINC02288 EML3 SRSF10 TRAPPC1 INTS12 RNA5SP505 AC091564.6 HISLA ENSG00000254120
ASPHD1 RNU6-353P ENSG00000225760 INAFM1 GSDMD ENSG00000237436 FOXS1 PPP4R3B IQCN SMG1 CIC CDS2 ENSG00000226212 AKNA RNF223 CCN1 AC108134.2 DBN1 INTS13 AC003102.1 CIMIP4 RNVU1-21 PSMC5 SLC25A11 C5orf34
OXLD1 C17orf58 TRG-AS1 ENSG00000224579 ENSG00000280161 AP001267.4 TCEA2 NOL11 TMC6 SPATA33 TOP3B THAP4 TAL1 TTC23 ENSG00000244573 ADGRB2 SACK1F RNFT2 GBA1 GET4 ENSG00000262691 RMP64 TBC1D4 LMNA GDF11
ENSG00000255198 ODC1 MIR6076 LINC01399 ZNF76 ZFAND3 ARAP3 ATP6V1H FOXK2 PPIL3 MIR5087 VILL RPS12 AC009097.4 B4GALT2 SOX6 CAPN1-AS1 CSTF3-DT GOLGA1 HSPBP1 RPS5P2 CDT1 CENPT RPS20 CLK3
BRIX1 TMEM100 ENSG00000260475 DNPEP-AS1 RNU7-124P MIR7-3 TMEM18 RNA5SP428 TBCB WBP1 MIR4659B PTPN4 STYXL1 AKR1E2 ADGRE5 ENSG00000263620 MTMR4 ZNF48 ENSG00000255513 ENSG00000269038 HMGN1P32 HUWE1 FKBP8 ENSG00000270982 ZSCAN25
KPNB1 GNG4 TYRO3 CCDC144CP JPX ENSG00000260498 ENSG00000257135 AC087521.3 GSK3B-DT SYT7 ARRDC3 CAD ENSG00000232431 SNORA78 DYRK4 ENSG00000223452 ENSG00000267001 SLC27A1 DMAP1 MICALL2 TMCO4 USP1 NME4 CSTF3 SH2B3
TJP3 VWA5A CETN3-AS1 DYNLT2B MT-CO1 GCNA VTRNA1-1 KDM2A SSR4P1 ENSG00000271048 CELSR2 NIF3L1 ENSG00000233396 CLEC16A PUS1 LINC02863 TSSC2 TSPAN32 DCXR AURKAIP1 AC103591.3 TIGD1 SNX12 SF3B4 ENSG00000226133
ENSG00000255104 CCDC9 TFRC AL135905.1 GJC2 BTN2A2 DGLUCY CRKL PHC1 ZNF556 FAM234A DNTTIP1 SLC35E1 FBXO17 ENSG00000270344 ICA1 LMTK3 TIPIN ABCC5 IMP3 TANK TGOLN2 DNAJB4 ENSG00000279865 DGUOK
ZCWPW1 PPP6R1 ARFGEF2 LTBP4 PRPSAP2 ENSG00000228323 ENSG00000148362 FSCN2 SLC41A3 ZNF655 NIPSNAP2 RPL37P13 PURB FSIP1 CMAHP UBE2V1P4 CNGB1 MARCHF6 MIR548AW IGHA2 GNG8 NRSN2-AS1 PEAK1 RPSAP5 LINC00958
ARHGAP11B-DT AL137802.2 COASY SEC61B TMEM117 ZNF138 ZNF574 RPS9 DNAI7 RPL17 KMT2A PPP1R9B MTCO3P12 HASPIN GCC2 PLEKHA8 RXRB HOMEZ ICMT-DT RPS2 MED28-DT GPAT4 ENSG00000254762 RBM17 PHF19
C8orf74 CHLSN LINC00933 SMG7-AS1 AP001267.2 EOLA1 AC019254.1 STAT6 NCSTN MAGOH KMT2E CSAG4 RFC5 DBR1 LOC105379327 SIN3B NR1D2 CUX1 PARP12 CTSK AC125611.3 KDM4A ARFIP1 RBM39 PTTG1IP
CCNI PLEKHG2 SRP19 FLJ33534 MIR4441 C11orf68 KRT8 DMTF1-AS1 CAMKMT MIR6802 TEDC1 FGFR1OP2 LYPD5 ATP1B2 TMEM248 PNPLA6 EP400P1 ENSG00000261045 RPS19 GAS5 NDUFV1 ICE2 HSP90AB1 RAP2C ENSG00000228393
LTBP2 ADD3-AS1 TRAPPC2 LOC107984948 AC082651.4 LINC01700 MIR4733 SUSD3 GRB10 MT-TN HNRNPH1 PRKRA RPL17-C18orf32 UBE2I PXMP4 HMGN1 ENSG00000223782 ASH1L NRBF2 ATAD3B TIGD4 SH2D3C GORASP2 LINC01132 Y_RNA
ENSG00000245694 GDPGP1 HSF1 INTS10 FAR1 RABAC1 AGPAT1 RARG AL158847.1 SNHG16 HERC2 RPL30P5 ENSG00000283147 MIR4276 CCNG2 VPS33B-DT LINC02371 LINC02050 TRIM41 PKIB AQP1 MRC2 DNAJB11 TBCCD1 PNCK
PDZK1IP1 CLPTM1L SARS2 UPF3A HDAC5 CDH15 CELF4 MSRB2 ENSG00000263963 PRDX6 GYPB SYT5 ATL2 ENSG00000270330 LOC124904631 ENSG00000279113 NUP155 SNORD48 EFHD1 ZFP36L1 FTSJ3 MT-TQ EPCIP-AS1 SOD2 NEK2
SHISA5 SOCS1 SCNN1B MT-TY AFF4-DT RPS17P5 LINC01257 CEP89 POLR1C OR1AB1P GLB1L UBE2Q2P1 CD226 RN7SL659P MYADM NSL1 ENSG00000280403 EFHB MAGED2 ENSG00000164393 ZNF626 TBL1X EGLN3 ENSG00000267140 NELFCD
COPZ1 NCOR2 MIR99AHG NECTIN2 ENSG00000264538 ARRDC3-AS1 ZNF582 GRK4 GALNT7 ENSG00000228903 CAMK2N2 DUSP10 BRSK1 USP49 IKZF5 CAND1 DAZAP1 IK DLGAP4 TLK2 BLTP3B-DT SPTAN1 ZNF202 THADA ATF7
LRP3 CNTROB RORA-AS1 CELF3 INKA2 ENSG00000228404 CYP4Z1 MOV10L1 AC022364.1 ENSG00000228801 CLPTM1 NMU DHFR2 VAMP2 SLC15A3 AC015802.4 PHC2 ACBD4 YARS1 OSER1-DT LOC105372710 BIVM DOLPP1 AC005519.1 ENSG00000254929
ENSG00000254791 RGR GTPBP3 BRINP2 STRIP1 LRRC28 ARHGDIG BZW1 AP1G1 FAAP24 AC096920.1 TARDBP LRSAM1 TRIP4 ETS2 ENSG00000217801 TTC13 SIPA1L1 ZNF582-DT ZNF433-AS1 LOC101927657 SPATA3 DHX37 ATXN7L2 TBC1D3P5
C1orf105 ANXA2 RHPN2 SNX5 TAOK1 AMER1 AL391988.1 TRIM56 TSC22D4 SPC24 SCARB1 AC133919.1 MT-CO2 FHIT PCSK7 H2BC15 AC044849.1 VAC14 PSMA3-AS1 HTR5A DMTF1 S100PBP MYL11 AP000302.1 PMS2
DNAAF6 USP27X-DT SNORD38A SMARCD2 GLIS2-AS1 ASXL1 PCLAF DDR1 HSPE1 RNU2-63P RN7SKP192 KEAP1 CMPK2 TPP1 RNVU1-26 DNPEP ZFYVE28 ENSG00000260174 AL359636.1 GTF2IP22 ACSM5 CETN2 TTYH1 ENSG00000280266 ENSG00000213262
P3H3 CBY2 EPM2AIP1 STXBP4 ICMT TCP11L1 CLEC4OP CYGB IGSF9B RRS1 ZNF263 RAB30 RAD1 CDC5L CAPN7 RIMBP3B AL122023.1 UBE2Z TSC1 FGF13 CMTM4 LRRC8D CNOT1 LEF1 SAXO1
OSER1 ZZZ3 ENSG00000246560 SLC2A1 CREB3L1 BRF1 ENSG00000260899 ZC3H12A ZNF77 RGS16 CCZ1 ZNF286A INPP1 ZNF346 AP3M2 ENSG00000205464 RNU4-2 MAD1L1 DERL3 DDX20 ZNF143-AS1 SLC29A4 MPV17L2 AC104393.1 ENSG00000247872
ENSG00000261831 PPM1K-DT ENSG00000223928 RN7SL79P RAB26 HSP90AA1 NFYC DHRS13 OGDH NOP14 INSR ZNF100 ENSG00000283525 LRAT LETM1 MAPKAPK3 TCF4 NRSN2 CDK12 ZNF146 GNAS IL6R TCP11 ITGAE CLCN3
AC016907.2 ARID3C RNF214 ACSL1 MYO18B OR51B5 RUMY1 CLDN14-AS1 ENSG00000279259 ENSG00000279713 RNU6-1106P UCKL1 CCNC MARCHF2 IL4R MYLK TCF25 CXXC1 LINC01694 GDPD3 RNU2-2 ZSCAN18 DRAXIN ENSG00000278951 ZNF680
ETFA SUPT5H ACO2 BTBD10 TNFSF14 RUMY2 SNHG32 COX11 TMEM183A YIPF3 PLCD1 LOC124900275 EIF2AK3-DT AHCTF1 FBXO44 AC008760.2 LIN28B CAPN3 DNHD1 WRAP53 CACNA1A SLC49A3 POLR2I SCRIB ENSG00000223804
PEX12 PPM1K RUNX1T1 EIF4G1 DCAF4 ANKRD13D ACBD5 NME1 SPMIP8 SNORD1B ZNF428 CLASRP ACADSB AL133551.1 ECI1 SHOC2 NSDHL SLC43A2 TTI2 MIR3667HG MATR3 BAIAP3 ALKBH3-AS1 TBC1D5 PLSCR3
TAB3 ZFP64 RN7SKP219 NSUN3 STK10 N4BP1 SLC35E4 FAAP20 STXBP2 AL118558.3 GPR17 ECE1 SDR39U1 RNU6-1069P MEF2A ZNF274 ZP3 HIF1A PRO1804 HBG2 PCBP1-AS1 HOXC5 TENT2 ENSG00000139323 ABHD2
KLKP1 NADK2 CLSTN1 MIR7-3HG CCDC12 BAIAP2 LIMS2 ANKFY1 ENSG00000259838 ZNF3 LINC02525 HMOX1 TMEM204 HERC2P2 ZBTB35 ZCCHC24 WFDC3 HPCAL1 PCBD1 LINC03008 ENSG00000267148 CHCHD5 FGD2 TBC1D10B ENSG00000232618
USP54 RRAGA BRD7 PLK5 CHCHD2P1 SYN3 LINC02882 ENSG00000266302 MIR4703 NKAPD1 SLC25A28 DDX60L ARHGEF1 CLCN2 ENSG00000244239 ANK3 UFSP1 CDK5RAP2 NUDT16 CD46P1 RN7SL444P ENSG00000224834 ADNP ENSG00000278876 PLEKHG5
EIF5 ARHGEF2 CYTH4 E2F3 PSMB6 EIF4A3 GAA MED22 FAM135A CCND3 NFYA ENSG00000269961 UIMC1 AC136431.1 PUDP GEMIN8 FGF1 PGP POP1 STK16 PIP4P1 RAB30-DT NME2 EIF2AK3 KMT2C
RPL27A PCED1A PLK1 PI4KB EIF3H MTF2 PSMD4 PRKCSH LIMS1 ENSG00000231471 ANKRD36B BABAM1 FAM174C YJU2 GABPB2 DDX11-AS1 HSPBAP1 GBE1 CDC20 GDF15 RNA5SP399 RANBP1 RBPJL ENSG00000280200 AL590438.1
ENSG00000245750 RNU6-1136P LINC01732 ENSG00000283618 RNF115 AGBL3 MIR2113HG ZBED8L TRPM4 PRR11 TMEM198B AC139493.2 ZBTB22 ERCC6L2-AS1 DRAP1 EIF4E2 ANP32E AC068831.6 DCXR-DT SLC4A2 AC010335.1 TSPOAP1 RMC1 AC073389.1 VARS2
FUBP1 DCAF16 AC114489.1 BCL3 SLC3A2 SMG5 PJVK GSK3B FCER2 NCOA4 ARHGAP22 MICOS10 FAM170B-AS1 CHMP1A LOC400622 TLCD1 SLC25A6 RAB5B TMEM116 LEF1-AS1 RNVU1-19 NECAP1 CXXC4-AS1 KCNH4 DENR
SLC67A1 LINC00620 BCAP29 SLC38A8 ACSL3 AC114956.1 LRRC37B LSM14A MTND5P11 RPS6 UTP4 ENSG00000267278 TFAP4 ANKRD17 CYBRD1 ENSG00000256030 RENBP RBPJ ENSG00000269307 ARHGEF17 FLJ46284 WDR73 AC079385.2 LRRC46 ZBTB37
CAND2 KPNB1-DT RNU4-13P ENSG00000255073 CARM1 HDAC8 ENSG00000260018 LPXN H1-2 COL5A1 BANP TTC41P TYK2 TATDN3 SLX9 UBXN7-AS1 CHD4 NKIRAS2 CMIP ABCB9 GP1BB UBE2D3 TUFT1 PRSS8 ATG4B
PCNA EOLA1-DT HSPE1-MOB4 STK38 MELTF SEC63 MIR616 RNVU1-28 MT-TD NFKBIE CSRNP2 HSP90B1 FURIN RABGAP1L KCNIP2 FNBP4 AC106739.1 MBD6 KIN MORN5 LSM10 LOC101927793 ENSG00000267261 HMGB2 GRK6
MDK SMARCD3 LPAR5 CHMP4C PPP2R5C ENSG00000255568 GRK1 AL353708.1 RNF139-DT COX7B SHOX2 ENSG00000154874 ZNF317 FAM50A RPS8 ZNF441 ARL13B AL109811.4 RNA5SP324 MGRN1 ENSG00000166984 LINC00957 ENSG00000255992 TICRR MT-CYB
ZNF442 ENSG00000218561 SREBF2 SARAF EPS8L1 SNORD58B AL627171.1 GTF2IP4 TAS1R1 ENSG00000280247 H4C5 EXOC6 CREM NAA35 FHIP2B NDUFV1-DT FDXR ENSG00000272647 SLC12A2 PRKAR1A SHLD2 MET USP22 ENSG00000215790 RNU6-240P
NLRC5 ATF7IP ELAVL1 THAP1 ENSG00000282024 METTL25 ZNF44 TDH SAMD14 FKBP4 EMD XPC ENSG00000215124 RNU2-17P TUBA1C MPC2 RBM47 CD68 SUSD6 CHTF8 PACS2 RNVU1-6 ANKRD13C POU3F2 AC006159.2
ETF1 XPO6 SMG7 CORO6 DGKZ ENSG00000262953 GCDH AGRN ACAP3 AKAP11 SCGB1A1 ENSG00000230021 SRGAP2 AC083880.1 SCAMP5 FOXK1 KCNE3 CEP192P1 TRAJ7 AP000944.1 SLC15A4 ERICH6-AS1 MACC1 PIP5K1C BRWD1
PIMREG AC005486.1 RRS1-DT SPRED1 PPP4R3B-DT MIR17HG INTS9 PDXK CAPN1 CTCFL ITGA2B DIXDC1 KLHDC9 RPTOR MGME1 NPTN AL645608.8 ATOX1 RC3H2 SLC13A3 CIAPIN1 LTV1 RBM26-AS1 HSPD1 GNAL
